cytoplasmic translational elongation
Nakaseomyces glabratus CBS 138, Gene Ontology annotations

The successive addition of amino acid residues to a nascent polypeptide chain during protein biosynthesis in the cytoplasm.

Identifier: GO:0002182
Parent terms: is a translational elongation; part of cytoplasmic translation
Aspect: biological process
Evidence codes: IEA electronic annotation; ISM sequence model

Genes annotated directly (207):
- tA(AGC)1: acts upstream of or within, ISM PMID:9023104
- tA(AGC)10: acts upstream of or within, ISM PMID:9023104
- tA(AGC)2: acts upstream of or within, ISM PMID:9023104
- tA(AGC)3: acts upstream of or within, ISM PMID:9023104
- tA(AGC)4: acts upstream of or within, ISM PMID:9023104
- tA(AGC)5: acts upstream of or within, ISM PMID:9023104
- tA(AGC)6: acts upstream of or within, ISM PMID:9023104
- tA(AGC)7: acts upstream of or within, ISM PMID:9023104
- tA(AGC)8 (tRNA-Ala): acts upstream of or within, ISM PMID:9023104
- tA(AGC)9: acts upstream of or within, ISM PMID:9023104
- tA(UGC)1: acts upstream of or within, ISM PMID:9023104
- tA(UGC)2: acts upstream of or within, ISM PMID:9023104
- tA(UGC)3: acts upstream of or within, ISM PMID:9023104
- tA(UGC)4: acts upstream of or within, ISM PMID:9023104
- tA(UGC)5: acts upstream of or within, ISM PMID:9023104
- tC(GCA)1: acts upstream of or within, ISM PMID:9023104
- tC(GCA)2: acts upstream of or within, ISM PMID:9023104
- tC(GCA)3: acts upstream of or within, ISM PMID:9023104
- tD(GUC)1 (tRNA-Asp): acts upstream of or within, ISM PMID:9023104
- tD(GUC)2: acts upstream of or within, ISM PMID:9023104
- tD(GUC)3: acts upstream of or within, ISM PMID:9023104
- tD(GUC)4: acts upstream of or within, ISM PMID:9023104
- tD(GUC)5 (tRNA-Asp): acts upstream of or within, ISM PMID:9023104
- tD(GUC)6: acts upstream of or within, ISM PMID:9023104
- tD(GUC)7: acts upstream of or within, ISM PMID:9023104
- tD(GUC)8: acts upstream of or within, ISM PMID:9023104
- tD(GUC)9: acts upstream of or within, ISM PMID:9023104
- tE(CUC)1: acts upstream of or within, ISM PMID:9023104
- tE(CUC)2: acts upstream of or within, ISM PMID:9023104
- tE(CUC)3: acts upstream of or within, ISM PMID:9023104
- tE(UUC)1: acts upstream of or within, ISM PMID:9023104
- tE(UUC)2: acts upstream of or within, ISM PMID:9023104
- tE(UUC)3: acts upstream of or within, ISM PMID:9023104
- tE(UUC)4: acts upstream of or within, ISM PMID:9023104
- tE(UUC)5: acts upstream of or within, ISM PMID:9023104
- tE(UUC)6: acts upstream of or within, ISM PMID:9023104
- tE(UUC)7: acts upstream of or within, ISM PMID:9023104
- tE(UUC)8: acts upstream of or within, ISM PMID:9023104
- tE(UUC)9 (tRNA-Glu): acts upstream of or within, ISM PMID:9023104
- tF(GAA)1: acts upstream of or within, ISM PMID:9023104
- tF(GAA)2: acts upstream of or within, ISM PMID:9023104
- tF(GAA)3: acts upstream of or within, ISM PMID:9023104
- tF(GAA)4 (tRNA-Phe): acts upstream of or within, ISM PMID:9023104
- tF(GAA)5 (tRNA-Phe): acts upstream of or within, ISM PMID:9023104
- tF(GAA)6 (tRNA-Phe): acts upstream of or within, ISM PMID:9023104
- tG(CCC)1: acts upstream of or within, ISM PMID:9023104
- tG(GCC)1: acts upstream of or within, ISM PMID:9023104
- tG(GCC)10: acts upstream of or within, ISM PMID:9023104
- tG(GCC)11: acts upstream of or within, ISM PMID:9023104
- tG(GCC)12: acts upstream of or within, ISM PMID:9023104
- tG(GCC)2: acts upstream of or within, ISM PMID:9023104
- tG(GCC)3: acts upstream of or within, ISM PMID:9023104
- tG(GCC)4: acts upstream of or within, ISM PMID:9023104
- tG(GCC)5: acts upstream of or within, ISM PMID:9023104
- tG(GCC)6: acts upstream of or within, ISM PMID:9023104
- tG(GCC)7: acts upstream of or within, ISM PMID:9023104
- tG(GCC)8 (tRNA-Gly): acts upstream of or within, ISM PMID:9023104
- tG(GCC)9: acts upstream of or within, ISM PMID:9023104
- tG(UCC)1: acts upstream of or within, ISM PMID:9023104
- tG(UCC)2: acts upstream of or within, ISM PMID:9023104
- tH(GUG)1: acts upstream of or within, ISM PMID:9023104
- tH(GUG)2 (tRNA-His): acts upstream of or within, ISM PMID:9023104
- tH(GUG)3: acts upstream of or within, ISM PMID:9023104
- tH(GUG)4: acts upstream of or within, ISM PMID:9023104
- tH(GUG)5: acts upstream of or within, ISM PMID:9023104
- tH(GUG)6: acts upstream of or within, ISM PMID:9023104
- tI(AAU)1: acts upstream of or within, ISM PMID:9023104
- tI(AAU)2: acts upstream of or within, ISM PMID:9023104
- tI(AAU)3: acts upstream of or within, ISM PMID:9023104
- tI(AAU)4 (tRNA-Ile): acts upstream of or within, ISM PMID:9023104
- tI(AAU)5: acts upstream of or within, ISM PMID:9023104
- tI(AAU)6: acts upstream of or within, ISM PMID:9023104
- tI(AAU)7: acts upstream of or within, ISM PMID:9023104
- tI(AAU)8: acts upstream of or within, ISM PMID:9023104
- tI(AAU)9: acts upstream of or within, ISM PMID:9023104
- tI(UAU)1: acts upstream of or within, ISM PMID:9023104
- tI(UAU)2: acts upstream of or within, ISM PMID:9023104
- tK(CUU)1: acts upstream of or within, ISM PMID:9023104
- tK(CUU)10: acts upstream of or within, ISM PMID:9023104
- tK(CUU)11: acts upstream of or within, ISM PMID:9023104
- tK(CUU)12: acts upstream of or within, ISM PMID:9023104
- tK(CUU)2: acts upstream of or within, ISM PMID:9023104
- tK(CUU)3: acts upstream of or within, ISM PMID:9023104
- tK(CUU)4: acts upstream of or within, ISM PMID:9023104
- tK(CUU)5: acts upstream of or within, ISM PMID:9023104
- tK(CUU)6: acts upstream of or within, ISM PMID:9023104
- tK(CUU)7: acts upstream of or within, ISM PMID:9023104
- tK(CUU)8: acts upstream of or within, ISM PMID:9023104
- tK(CUU)9: acts upstream of or within, ISM PMID:9023104
- tK(UUU)1: acts upstream of or within, ISM PMID:9023104
- tK(UUU)2: acts upstream of or within, ISM PMID:9023104
- tK(UUU)3: acts upstream of or within, ISM PMID:9023104
- tL(CAA)1: acts upstream of or within, ISM PMID:9023104
- tL(CAA)2: acts upstream of or within, ISM PMID:9023104
- tL(CAA)3: acts upstream of or within, ISM PMID:9023104
- tL(CAA)4: acts upstream of or within, ISM PMID:9023104
- tL(CAA)5: acts upstream of or within, ISM PMID:9023104
- tL(CAA)6 (tRNA-Leu): acts upstream of or within, ISM PMID:9023104
- tL(CAA)7: acts upstream of or within, ISM PMID:9023104
- tL(CAA)8: acts upstream of or within, ISM PMID:9023104
- tL(GAG)1: acts upstream of or within, ISM PMID:9023104
- tL(UAA)1: acts upstream of or within, ISM PMID:9023104
- tL(UAA)2: acts upstream of or within, ISM PMID:9023104
- tL(UAA)3 (tRNA-Leu): acts upstream of or within, ISM PMID:9023104
- tL(UAG)1: acts upstream of or within, ISM PMID:9023104
- tL(UAG)2: acts upstream of or within, ISM PMID:9023104
- tL(UAG)3: acts upstream of or within, ISM PMID:9023104
- tL(UAG)4: acts upstream of or within, ISM PMID:9023104
- tM(CAU)1 (tRNA-Met): acts upstream of or within, ISM PMID:9023104
- tM(CAU)2: acts upstream of or within, ISM PMID:9023104
- tM(CAU)3: acts upstream of or within, ISM PMID:9023104
- tM(CAU)4: acts upstream of or within, ISM PMID:9023104
- tM(CAU)5: acts upstream of or within, ISM PMID:9023104
- tM(CAU)6: acts upstream of or within, ISM PMID:9023104
- tM(CAU)7: acts upstream of or within, ISM PMID:9023104
- tN(GUU)1: acts upstream of or within, ISM PMID:9023104
- tN(GUU)2: acts upstream of or within, ISM PMID:9023104
- tN(GUU)3 (tRNA-Asn): acts upstream of or within, ISM PMID:9023104
- tN(GUU)4: acts upstream of or within, ISM PMID:9023104
- tN(GUU)5: acts upstream of or within, ISM PMID:9023104
- tN(GUU)6: acts upstream of or within, ISM PMID:9023104
- tN(GUU)7: acts upstream of or within, ISM PMID:9023104
- tN(GUU)8: acts upstream of or within, ISM PMID:9023104
- tN(GUU)9: acts upstream of or within, ISM PMID:9023104
- tP(AGG)1: acts upstream of or within, ISM PMID:9023104
- tP(UGG)1: acts upstream of or within, ISM PMID:9023104
- tP(UGG)2 (tRNA-Pro): acts upstream of or within, ISM PMID:9023104
- tP(UGG)3: acts upstream of or within, ISM PMID:9023104
- tP(UGG)4: acts upstream of or within, ISM PMID:9023104
- tP(UGG)5: acts upstream of or within, ISM PMID:9023104
- tP(UGG)6: acts upstream of or within, ISM PMID:9023104
- tP(UGG)7 (tRNA-Pro): acts upstream of or within, ISM PMID:9023104
- tQ(CUG)1: acts upstream of or within, ISM PMID:9023104
- tQ(CUG)2: acts upstream of or within, ISM PMID:9023104
- tQ(UUG)1: acts upstream of or within, ISM PMID:9023104
- tQ(UUG)2: acts upstream of or within, ISM PMID:9023104
- tQ(UUG)3: acts upstream of or within, ISM PMID:9023104
- tQ(UUG)4 (tRNA-Gln): acts upstream of or within, ISM PMID:9023104
- tQ(UUG)5: acts upstream of or within, ISM PMID:9023104
- tQ(UUG)6: acts upstream of or within, ISM PMID:9023104
- tR(ACG)1: acts upstream of or within, ISM PMID:9023104
- tR(ACG)2: acts upstream of or within, ISM PMID:9023104
- tR(ACG)3: acts upstream of or within, ISM PMID:9023104
- tR(ACG)4: acts upstream of or within, ISM PMID:9023104
- tR(CCG)1 (tRNA-Arg): acts upstream of or within, ISM PMID:9023104
- tR(CCU)1: acts upstream of or within, ISM PMID:9023104
- tR(UCU)1: acts upstream of or within, ISM PMID:9023104
- tR(UCU)2 (tRNA-Arg): acts upstream of or within, ISM PMID:9023104
- tR(UCU)3 (tRNA-Arg): acts upstream of or within, ISM PMID:9023104
- tR(UCU)4: acts upstream of or within, ISM PMID:9023104
- tR(UCU)5: acts upstream of or within, ISM PMID:9023104
- tR(UCU)6: acts upstream of or within, ISM PMID:9023104
- tR(UCU)7: acts upstream of or within, ISM PMID:9023104
- tR(UCU)8: acts upstream of or within, ISM PMID:9023104
- tR(UCU)9: acts upstream of or within, ISM PMID:9023104
- tS(AGA)1: acts upstream of or within, ISM PMID:9023104
- tS(AGA)2: acts upstream of or within, ISM PMID:9023104
- tS(AGA)3: acts upstream of or within, ISM PMID:9023104
- tS(AGA)4: acts upstream of or within, ISM PMID:9023104
- tS(AGA)5: acts upstream of or within, ISM PMID:9023104
- tS(AGA)6: acts upstream of or within, ISM PMID:9023104
- tS(AGA)7: acts upstream of or within, ISM PMID:9023104
- tS(AGA)8: acts upstream of or within, ISM PMID:9023104
- tS(AGA)9: acts upstream of or within, ISM PMID:9023104
- tS(CGA)1: acts upstream of or within, ISM PMID:9023104
- tS(GCU)1: acts upstream of or within, ISM PMID:9023104
- tS(GCU)2: acts upstream of or within, ISM PMID:9023104
- tS(GCU)3: acts upstream of or within, ISM PMID:9023104
- tS(UGA)1: acts upstream of or within, ISM PMID:9023104
- tS(UGA)2: acts upstream of or within, ISM PMID:9023104
- tT(AGU)1: acts upstream of or within, ISM PMID:9023104
- tT(AGU)2: acts upstream of or within, ISM PMID:9023104
- tT(AGU)3: acts upstream of or within, ISM PMID:9023104
- tT(AGU)4: acts upstream of or within, ISM PMID:9023104
- tT(AGU)5: acts upstream of or within, ISM PMID:9023104
- tT(AGU)6: acts upstream of or within, ISM PMID:9023104
- tT(AGU)7: acts upstream of or within, ISM PMID:9023104
- tT(AGU)8 (tRNA-Thr): acts upstream of or within, ISM PMID:9023104
- tT(AGU)9: acts upstream of or within, ISM PMID:9023104
- tT(CGU)1: acts upstream of or within, ISM PMID:9023104
- tT(UGU)1: acts upstream of or within, ISM PMID:9023104
- tT(UGU)2: acts upstream of or within, ISM PMID:9023104
- tT(UGU)3: acts upstream of or within, ISM PMID:9023104
- tV(AAC)1: acts upstream of or within, ISM PMID:9023104
- tV(AAC)10: acts upstream of or within, ISM PMID:9023104
- tV(AAC)2: acts upstream of or within, ISM PMID:9023104
- tV(AAC)3: acts upstream of or within, ISM PMID:9023104
- tV(AAC)4: acts upstream of or within, ISM PMID:9023104
- tV(AAC)5: acts upstream of or within, ISM PMID:9023104
- tV(AAC)6: acts upstream of or within, ISM PMID:9023104
- tV(AAC)7: acts upstream of or within, ISM PMID:9023104
- tV(AAC)8: acts upstream of or within, ISM PMID:9023104
- tV(AAC)9: acts upstream of or within, ISM PMID:9023104
- tV(CAC)1: acts upstream of or within, ISM PMID:9023104
- tV(UAC)1: acts upstream of or within, ISM PMID:9023104
- tV(UAC)2: acts upstream of or within, ISM PMID:9023104
- tW(CCA)1: acts upstream of or within, ISM PMID:9023104
- tW(CCA)2: acts upstream of or within, ISM PMID:9023104
- tW(CCA)3: acts upstream of or within, ISM PMID:9023104
- tW(CCA)4: acts upstream of or within, ISM PMID:9023104
- tW(CCA)5: acts upstream of or within, ISM PMID:9023104
- tY(GUA)1: acts upstream of or within, ISM PMID:9023104
- tY(GUA)2: acts upstream of or within, ISM PMID:9023104
- tY(GUA)3: acts upstream of or within, ISM PMID:9023104
- tY(GUA)4: acts upstream of or within, ISM PMID:9023104
- tY(GUA)5: acts upstream of or within, ISM PMID:9023104
- tY(GUA)6: acts upstream of or within, ISM PMID:9023104

Genes annotated directly: acts upstream of or within, IEA (4):
- CAGL0L12760g
- TEF1 (elongation factor 1-alpha)
- CAGL0K07832g
- CAGL0A03168g
